ABarapaap
Caenorhabditis elegans, WormBase anatomy annotations

embryonic cell

Identifier: WBbt:0005973
Parent terms: is a embryonic cell

Genes expressed here (5):
- nhr-2 (Nuclear hormone receptor family member nhr-2): uncertain, WBPaper00002779
- hcp-3 (Histone H3-like centromeric protein hcp-3): uncertain, WBPaper00005281
- hlh-2 (Helix-loop-helix protein hlh-2): WBPaper00002826
- elt-6 (Transcription factor elt-6): WBPaper00040986; WBPaper00004833
- egl-18 (Putative transcription factor egl-18): WBPaper00004833

Genes expressed here: WBPaper00040986 (15):
- lin-26 (Transcription factor lin-26)
- pha-4 (Defective pharyngeal development protein 4)
- saeg-2 (Suppressor of activated egl-4 protein 2)
- sup-37 (C2H2-type domain-containing protein)
- cnd-1 (Neurogenic differentiation factor 1)
- egl-27 (Egg-laying defective protein 27;GATA-type domain-containing protein)
- ceh-41 (Homeobox domain-containing protein)
- pbrm-1 (Bromo domain-containing protein;HMG box domain-containing protein)
- ceh-21 (Homeobox protein ceh-21)
- C25D7.10 (TPT domain-containing protein)
- C50F7.5 (Basic proline-rich protein)
- eef-1A.1 (Elongation factor 1-alpha)
- myrf-2 (Myelin regulatory factor homolog 2, N-terminal)
- cep-1 (Transcription factor cep-1)
- lsy-27 (Zinc finger protein lsy-27)
